Organism: Homo sapiens
Source: miEAA, miRWalk GO mature

microRNAs (28):
hsa-miR-122-5p, hsa-miR-25-3p, hsa-miR-34a-5p, hsa-miR-590-3p, hsa-miR-216a-5p, hsa-miR-16-5p, hsa-miR-217-5p, hsa-miR-26a-5p, hsa-miR-335-5p, hsa-miR-193b-3p, hsa-miR-124-3p, hsa-miR-32-5p, hsa-miR-15b-5p, hsa-miR-92a-3p, hsa-miR-9-5p, hsa-miR-103a-3p, hsa-miR-155-5p, hsa-miR-375-3p, hsa-miR-1226-3p, hsa-miR-26b-5p, hsa-miR-505-3p, hsa-miR-98-5p, hsa-miR-183-5p, hsa-miR-21-5p, hsa-miR-30a-5p,
hsa-miR-1-3p, hsa-miR-100-5p, hsa-miR-484

microRNA set: GO0022409 positive regulation of cell cell adhesion
